Organism: Mus musculus
Source: Alliance of Genome Resources curated wild-type expression (part 1 of 2)
Aspect: anatomical structure

Genes expressed here (416):
- Abcg1 (ATP binding cassette subfamily G member 1): (TS19, RNA in situ) PMID:15319426
- Acta1: (TS19, immunohistochemistry) PMID:1893870
- Actc1: (TS19, immunohistochemistry) PMID:1893870; (TS19, RNA in situ) PMID:8404542
- Adap2: (TS19, RNA in situ) PMID:24711647
- Adgra2 (adhesion G protein-coupled receptor A2): (TS19, knock-in reporter) PMID:21282641
- Aff1: (TS19, RNA in situ) PMID:9365243
- Aff2: (TS17, RNA in situ) PMID:9467002
- Aff3: (TS19, RNA in situ) PMID:18616733
- Aldh1a2: (TS19, RNA in situ) PMID:23553814
- Alkbh1: (TS19, RNA in situ) PMID:21072209
- Alx1: (TS17, RNA in situ) PMID:11520673
- Alx3: (TS17, RNA in situ) PMID:9676189; (TS17, RNA in situ) PMID:11520673; 2 more
- Alx4: (TS16, RNA in situ) PMID:10969736; (TS17, RNA in situ) PMID:11520673; 5 more
- Ankrd54: (TS16, RNA in situ) PMID:19064729
- Ano1: (TS17, RNA in situ) PMID:17911046
- Apcdd1: (TS17, RNA in situ) PMID:15465500; (TS19, RNA in situ) PMID:15465500
- Arid1a (AT-rich interaction domain 1A): (TS17, RNA in situ) PMID:21647563
- Armc10: (TS17, RNA in situ) PMID:22569362
- Armcx3: (TS17, RNA in situ) PMID:22569362
- Armcx5: (TS17, RNA in situ) PMID:22569362
- Armcx6: (TS17, RNA in situ) PMID:22569362
- Asb4 (ankyrin repeat and SOCS box-containing 4): (TS19, RNA in situ) PMID:17636018; (TS17, RNA in situ) PMID:17636018
- Asxl1: (TS18, RNA in situ) PMID:16412590; (TS17, RNA in situ) PMID:16412590
- Atf1: (TS17, RNA in situ) PMID:29445242
- Atf4: (TS16, RNA in situ) PMID:11025215
- Atrx: (TS19, RNA in situ) PMID:21672208
- Axin2: (TS18, RNA in situ) PMID:24479159; (TS19, knock-in reporter) PMID:18776145
- Bach2: (TS17, RNA in situ) PMID:10669750
- Barx1: (TS19, RNA in situ) PMID:7669690
- Barx2: (TS19, RNA in situ) PMID:15800003
- Bhlha9: (TS17, knock-in reporter) PMID:24852374
- Bmp2: (TS19, northern) PMID:10684250; (TS19, RNA in situ) PMID:9671585; 3 more
- Bmp4: (TS19, RT-PCR) PMID:8898217; (TS19, knock-in reporter) PMID:24052814; 3 more
- Bmp7: (TS17, RNA in situ) PMID:19393343; (TS16, RNA in situ) PMID:8792608; 1 more
- Bmpr2: (TS17, RNA in situ) PMID:19393343
- Bnc2: (TS19, RT-PCR) PMID:26685160
- Bod1l: (TS19, RNA in situ) PMID:31169497
- Cacna1c: (TS19, immunohistochemistry) PMID:31591237; (TS17, immunohistochemistry) PMID:31591237
- Cad: (TS17, RNA in situ) PMID:22692683
- Carm1 (coactivator-associated arginine methyltransferase 1): (TS17, RNA in situ) PMID:19598128
- Casp3: (TS17, immunohistochemistry) PMID:24726282; (TS19, immunohistochemistry) PMID:19422820
- Cd40: (TS18, RT-PCR) PMID:31488565
- Cdca4: (TS17, RNA in situ) PMID:16546331; (TS19, RNA in situ) PMID:16546331
- Cdh22 (cadherin 22): (TS17, RNA in situ) PMID:10398531
- Cdon: (TS19, western) PMID:36265686; (TS19, RNA in situ) PMID:10974670; 1 more
- Cep164: (TS17, knock-in reporter) PMID:31990917
- Chmp2a: (TS17, RNA in situ) PMID:37573008; (TS19, RNA in situ) PMID:37573008
- Chmp4b (charged multivesicular body protein 4B): (TS17, RNA in situ) PMID:37573008; (TS19, RNA in situ) PMID:37573008
- Chmp6: (TS19, RNA in situ) PMID:37573008; (TS17, RNA in situ) PMID:37573008
- Chmp7: (TS19, RNA in situ) PMID:37573008; (TS17, RNA in situ) PMID:37573008
- Chrd: (TS17, RNA in situ) PMID:10767089
- Chrna1: (TS18, RT-PCR) PMID:11926244
- Chrng: (TS18, RT-PCR) PMID:11926244
- Cldn1: (TS19, RT-PCR) PMID:18648642; (TS17, RT-PCR) PMID:18648642
- Col1a2: (TS19, northern) PMID:10684250
- Col2a1: (TS18, RNA in situ) PMID:22708793; (TS17, RNA in situ) PMID:12381733
- Commd1: (TS19, RNA in situ) PMID:17371845
- Crabp1: (TS17, RNA in situ) PMID:7780180; (TS17, RNA in situ) PMID:9649553
- Crabp2: (TS18, RNase protection) PMID:1334737; (TS17, RNA in situ) PMID:7780180
- Cul5: (TS19, knock-in reporter) PMID:30269386
- Cyp26a1: (TS17, RNA in situ) PMID:9250660; (TS19, RNA in situ) PMID:9250660
- Cyp26b1 (cytochrome P450, family 26, subfamily b, polypeptide 1): (TS18, RNA in situ) PMID:11520679; (TS19, RNA in situ) PMID:23553814; 3 more
- Dach1: (TS19, RT-PCR) PMID:26685160; (TS17, RNA in situ) PMID:9651501; 2 more
- Dct: (TS19, RNA in situ) PMID:7536655; (TS19, RNA in situ) PMID:9199364
- Dcx: (TS17, RT-PCR) PMID:21162077; (TS17, RNA in situ) PMID:21162077; 1 more
- Des (desmin): (TS18, RT-PCR) PMID:10669094
- Dhodh: (TS17, RNA in situ) PMID:22692683
- Dlk1: (TS18, RNA in situ) PMID:24860997; (TS19, RT-PCR) PMID:21724852; 2 more
- Dlx2: (TS17, RNA in situ) PMID:10603340; (TS16, RNA in situ) PMID:9651475
- Dlx5: (TS19, RT-PCR) PMID:26685160; (TS17, RNA in situ) PMID:26238476
- Dmbx1: (TS19, RNA in situ) PMID:12111214
- Dmpk: (TS18, RNA in situ) PMID:12915312
- Dnm3os (dynamin 3, opposite strand): (TS19, RNA in situ) PMID:15885504; (TS17, RNA in situ) PMID:15885504; 1 more
- Dusp6: (TS19, RNA in situ) PMID:11960712; (TS17, RNA in situ) PMID:31956913; 2 more
- Dync1i2: (TS17, RNA in situ) PMID:10049579
- Efna1: (TS17, RNA in situ) PMID:16466970; (TS18, RNA in situ) PMID:8903354
- Efna2: (TS18, RNA in situ) PMID:7522971
- Efnb1 (ephrin B1): (TS17, RNA in situ) PMID:7649373
- Efnb2: (TS18, RNA in situ) PMID:7651410
- Egfl6 (EGF-like-domain, multiple 6): (TS19, RNA in situ) PMID:11044626
- Ehd1: (TS17, RNA in situ) PMID:10395801
- Emx2: (TS18, RNA in situ) PMID:11254354
- Enah: (TS17, RNA in situ) PMID:10069337
- Eomes: (TS19, RNA in situ) PMID:10407135
- Epha3: (TS18, RNA in situ) PMID:7522971
- Ess2 (ess-2 splicing factor): (TS19, RNA in situ) PMID:9499415
- Ets2: (TS17, RNA in situ) PMID:12128217; (TS19, RNA in situ) PMID:12128217
- Evc2: (TS18, RNA in situ) PMID:12136126
- Evx2: (TS19, RT-PCR) PMID:21637793; (TS19, RNA in situ) PMID:7579515; 1 more
- Eya3 (EYA transcriptional coactivator and phosphatase 3): (TS17, RNA in situ) PMID:9006082
- Eya4: (TS19, RNA in situ) PMID:9887327; (TS17, RNA in situ) PMID:9887327
- Fam181b: (TS16, RNA in situ) PMID:26407640; (TS18, RNA in situ) PMID:26407640
- Fat1: (TS19, RNA in situ) PMID:10741417
- Fbxo38: (TS17, RNA in situ) PMID:14729953
- Fbxw4: (TS19, RT-PCR) PMID:26685160
- Fgf10: (TS19, RNA in situ) PMID:15328019; (TS17, RNA in situ) PMID:15328019
- Fgf2: (TS19, RT-PCR) PMID:1374351
- Fgf4: (TS17, RNA in situ) PMID:16039644; (TS17, RNA in situ) PMID:10433923; 1 more
- Fgf8: (TS17, RNA in situ) PMID:10021340; (TS17, RNA in situ) PMID:7980556; 5 more
- Fgfr1 (fibroblast growth factor receptor 1): (TS19, RT-PCR) PMID:26685160
- Firre: (TS19, RNA in situ) PMID:31723143
- Flcn: (TS17, RNA in situ) PMID:19850877
- Fmn1: (TS17, RNase protection) PMID:2612902
- Foxc2: (TS19, RNA in situ) PMID:10364424
- Foxf2: (TS19, RNA in situ) PMID:14745957
- Foxj3: (TS17, RNA in situ) PMID:15366017; (TS19, knock-in reporter) PMID:19914232
- Frs2: (TS19, RNA in situ) PMID:15094036
- Frzb: (TS17, RNA in situ) PMID:9671940
- Fscn1: (TS17, RNA in situ) PMID:15465486
- Fzd1: (TS17, RNA in situ) PMID:10559494
- Fzd3: (TS19, RT-PCR) PMID:26685160
- Fzd6: (TS19, RT-PCR) PMID:26685160
- Gabpa: (TS17, RNA in situ) PMID:15656975
- Gabpb1: (TS17, RNA in situ) PMID:15656975
- Gad1: (TS19, RNA in situ) PMID:11178105
- Gas1: (TS17, RNA in situ) PMID:11572986
- Gata6 (GATA binding protein 6): (TS16, RNA in situ) PMID:29197504
- Gdf11: (TS17, RNA in situ) PMID:10075854; (TS18, RNA in situ) PMID:10075854
- Gdnf (glial cell line derived neurotrophic factor): (TS19, RNA in situ) PMID:8854889
- Gja1: (TS19, RNA in situ) PMID:9438343
- Gjc1: (TS18, RNA in situ) PMID:10381888; (TS16, RNA in situ) PMID:10381888
- Gli1: (TS17, RT-PCR) PMID:24726282; (TS17, knock-in reporter) PMID:35504891; 15 more
- Gli2: (TS17, RNA in situ) PMID:9438426; (TS18, RNA in situ) PMID:9438426; 2 more
- Gli3: (TS18, RNA in situ) PMID:9438426; (TS18, RNA in situ) PMID:9073443; 17 more
- Glis1: (TS19, RNA in situ) PMID:12385751; (TS17, knock-in reporter) PMID:12385751
- Gmnn: (TS19, knock-in reporter) PMID:32450229
- Golga5: (TS17, RNA in situ) PMID:28509431; (TS19, RNA in situ) PMID:28509431
- Golgb1: (TS17, RNA in situ) PMID:28509431; (TS19, RNA in situ) PMID:28509431
- Gpx1 (glutathione peroxidase 1): (TS17, RNA in situ) PMID:15789223; (TS19, RNA in situ) PMID:15789223
- Gpx2: (TS17, RNA in situ) PMID:21323725; (TS19, RNA in situ) PMID:21323725
- Gpx4: (TS17, RNA in situ) PMID:16458079
- Grem1: (TS18, RNA in situ) PMID:23382810; (TS17, RNA in situ) PMID:19383632; 3 more
- Gsc (goosecoid homeobox): (TS19, immunohistochemistry) PMID:24290375; (TS17, immunohistochemistry) PMID:9533949
- Hand2: (TS16, RNA in situ) PMID:24726282; (TS16, RNA in situ) PMID:10804186; 7 more
- Hdac1 (histone deacetylase 1): (TS16, RNA in situ) PMID:20979029; (TS19, RNA in situ) PMID:20979029
- Hdac2: (TS16, RNA in situ) PMID:20979029; (TS19, RNA in situ) PMID:20979029
- Hdac3: (TS19, RNA in situ) PMID:20979029
- Hdnr: (TS18, RNA in situ) PMID:31422919
- Hes6: (TS17, RNA in situ) PMID:11044617; (TS19, RNA in situ) PMID:11044617; 1 more
- Hey1: (TS19, RNA in situ) PMID:10415358
- Hey2: (TS19, RNA in situ) PMID:10415358
- Hgs: (TS19, RNA in situ) PMID:37573008; (TS17, RNA in situ) PMID:37573008
- Hhip: (TS19, RNA in situ) PMID:26238476
- Hmgb2: (TS19, RNA in situ) PMID:37551791; (TS17, RNA in situ) PMID:37551791
- Hotair: (TS19, RT-PCR) PMID:21637793; (TS19, RNA in situ) PMID:21637793
- Hottip: (TS17, RNA in situ) PMID:28384324
- Hoxa10: (TS19, RNA in situ) PMID:27019111; (TS19, RNA in situ) PMID:26633036; 1 more
- Hoxa11: (TS17, knock-in reporter) PMID:18942146; (TS19, RNA in situ) PMID:7789268; 2 more
- Hoxa11os: (TS17, RNA in situ) PMID:7789268; (TS19, RNA in situ) PMID:7789268
- Hoxa13: (TS19, RNA in situ) PMID:26633036; (TS19, RNA in situ) PMID:27019111; 4 more
- Hoxa7: (TS17, RNA in situ) PMID:26238476
- Hoxa9: (TS19, RNA in situ) PMID:26633036
- Hoxb4: (TS19, RNA in situ) PMID:26238476
- Hoxb6: (TS19, RNase protection) PMID:1935690; (TS19, RNA in situ) PMID:8786996; 1 more
- Hoxc10 (homeobox C10): (TS17, RNA in situ) PMID:27453501; (TS17, RNA in situ) PMID:18077221; 4 more
- Hoxc11: (TS19, RNA in situ) PMID:9342041; (TS19, RNA in situ) PMID:7848872
- Hoxc8: (TS17, immunohistochemistry) PMID:9723177
- Hoxc9: (TS19, RNA in situ) PMID:7848872; (TS19, RNA in situ) PMID:12441290
- Hoxd10 (homeobox D10): (TS16, RT-PCR) PMID:10211882; (TS17, RNA in situ) PMID:2569970; 8 more
- Hoxd11: (TS19, RNA in situ) PMID:19422820; (TS19, RNA in situ) PMID:11476582; 16 more
- Hoxd12: (TS19, RT-PCR) PMID:21637793; (TS17, RNA in situ) PMID:11476582; 12 more
- Hoxd13: (TS17, RNA in situ) PMID:1685889; (TS17, RNA in situ) PMID:11476582; 18 more
- Hoxd8: (TS19, RT-PCR) PMID:21637793; (TS17, RNA in situ) PMID:1982431
- Hoxd9: (TS16, RT-PCR) PMID:10211882; (TS19, RT-PCR) PMID:21637793; 3 more
- Hs6st3: (TS18, RNA in situ) PMID:15499561
- Hsf2: (TS17, western) PMID:9122205
- Igdcc3: (TS19, knock-in reporter) PMID:11486040; (TS17, RNA in situ) PMID:9507132; 1 more
- Igf1: (TS19, RT-PCR) PMID:1374351
- Igf2: (TS19, RT-PCR) PMID:1374351; (TS19, RNA in situ) PMID:9685224
- Igfbp2: (TS16, RNA in situ) PMID:10926090
- Igfbp5: (TS17, RNA in situ) PMID:10926090
- Il17b: (TS19, RT-PCR) PMID:15596145; (TS17, RT-PCR) PMID:15596145
- Irx1: (TS19, RNA in situ) PMID:20408909
- Irx2: (TS19, RNA in situ) PMID:20408909
- Irx3: (TS16, knock-in reporter) PMID:24726282; (TS19, RNA in situ) PMID:24726282; 5 more
- Irx4 (Iroquois homeobox 4): (TS19, RNA in situ) PMID:20408909
- Irx5: (TS16, knock-in reporter) PMID:24726282; (TS19, RNA in situ) PMID:20408909; 4 more
- Irx6: (TS19, RNA in situ) PMID:20408909
- Isl1: (TS19, knock-in reporter) PMID:23906961; (TS17, knock-in reporter) PMID:23906961; 1 more
- Ist1: (TS17, RNA in situ) PMID:37573008; (TS19, RNA in situ) PMID:37573008
- Jag1: (TS19, RNA in situ) PMID:26238476; (TS17, RNA in situ) PMID:12244551
- Jag2 (jagged 2): (TS19, RT-PCR) PMID:26685160
- Jazf1 (JAZF zinc finger 1): (TS19, RNA in situ) PMID:15509224
- Kat6b: (TS19, knock-in reporter) PMID:14766340
- Kirrel1: (TS19, RNA in situ) PMID:22205279; (TS17, RNA in situ) PMID:22205279
- Kit: (TS18, RNA in situ) PMID:7536655
- Kitl: (TS19, RNA in situ) PMID:7536655
- Kmt5b: (TS17, knock-in reporter) PMID:36897941; (TS19, RNA in situ) PMID:36897941
- Larp1: (TS17, RNA in situ) PMID:10878606
- Lbh (limb-bud and heart): (TS16, RNA in situ) PMID:11336496
- Lbx1: (TS17, RNA in situ) PMID:8645601; (TS19, RNA in situ) PMID:8645601
- Lef1: (TS19, RT-PCR) PMID:8898217; (TS18, immunohistochemistry) PMID:35552394
- Lgr5: (TS19, RNA in situ) PMID:9920770
- Lhx9: (TS19, northern) PMID:16169709; (TS19, RNA in situ) PMID:26220830; 1 more
- Lin28a: (TS17, RNA in situ) PMID:20179095; (TS17, RNA in situ) PMID:18077221; 1 more
- Lix1: (TS18, RNA in situ) PMID:12638132
- Lmbr1: (TS19, northern) PMID:10945466; (TS18, northern) PMID:10945466
- Lmo7: (TS19, RNA in situ) PMID:19035355
- Lmx1b: (TS17, knock-in reporter) PMID:15562281; (TS19, knock-in reporter) PMID:15562281; 1 more
- Lnpk: (TS19, RT-PCR) PMID:21637793
- Lrrk2: (TS17, RNA in situ) PMID:20403420
- Mab21l1: (TS17, RNA in situ) PMID:10349626
- Mab21l2: (TS19, RNA in situ) PMID:24906020; (TS16, RNA in situ) PMID:10495284; 2 more
- Maf: (TS17, RNA in situ) PMID:12381733
- Magel2: (TS17, RNA in situ) PMID:10915770
- Maml1: (TS19, RNA in situ) PMID:15019995; (TS17, RNA in situ) PMID:15019995
- Map3k20: (TS17, RNA in situ) PMID:26755636; (TS19, RNA in situ) PMID:26755636; 1 more
- Mbnl1 (muscleblind like splicing regulator 1): (TS19, RNA in situ) PMID:12915312
- Mdk: (TS19, immunohistochemistry) PMID:8537330
- Mecom: (TS17, RNA in situ) PMID:9256345
- Mecp2: (TS17, RNA in situ) PMID:15780747
- Med15: (TS17, RNA in situ) PMID:11414760; (TS19, RNA in situ) PMID:11414760
- Med30: (TS19, RNA in situ) PMID:26238476
- Mef2c: (TS19, RNA in situ) PMID:8026334
- Meis1: (TS17, knock-in reporter) PMID:25363539
- Meis2: (TS17, RNA in situ) PMID:9337137; (TS17, RNA in situ) PMID:21360789; 1 more
- Memo1: (TS17, RNA in situ) PMID:26746790
- Met: (TS19, RNA in situ) PMID:14623241; (TS19, northern) PMID:10588883; 1 more
- Mir103-1: (TS17, RNA in situ) PMID:20558326
- Mir103-2: (TS17, RNA in situ) PMID:20558326
- Mir107: (TS17, RNA in situ) PMID:20558326
- Mir130a: (TS17, RNA in situ) PMID:20558326
- Mir130b: (TS17, RNA in situ) PMID:20558326
- Mir27b: (TS17, RNA in situ) PMID:19666532
- Mir3099: (TS19, RNA in situ) PMID:21466694
- Mir500: (TS16, RNA in situ) PMID:16566924
- Mirg: (TS19, RNA in situ) PMID:22033866
- Mitf: (TS19, RNA in situ) PMID:9199364
- Mki67: (TS19, RNA in situ) PMID:9196061; (TS19, immunohistochemistry) PMID:26220830
- Mkx: (TS17, RNA in situ) PMID:16408284; (TS19, RNA in situ) PMID:16824806
- Mllt3: (TS19, RNA in situ) PMID:27019111
- Mmp17: (TS19, knock-in reporter) PMID:28926609; (TS17, knock-in reporter) PMID:28926609
- Mras: (TS19, RNA in situ) PMID:18977283
- Mrpl40: (TS17, RNA in situ) PMID:9790763
- Msc: (TS19, RNA in situ) PMID:9767165
- Msi2: (TS19, RNA in situ) PMID:26238476
- Msx1: (TS19, knock-in reporter) PMID:19422820; (TS18, RNA in situ) PMID:19422820; 6 more
- Msx2: (TS18, RNA in situ) PMID:19422820; (TS19, RNA in situ) PMID:19422820; 4 more
- Mtdh: (TS17, immunohistochemistry) PMID:20736086
- Mterf4: (TS17, RNA in situ) PMID:22214595; (TS19, RNA in situ) PMID:22214595
- Mtus1: (TS19, RNA in situ) PMID:24288149
- Mustn1 (musculoskeletal, embryonic nuclear protein 1): (TS19, RNA in situ) PMID:19410023; (TS19, RNA in situ) PMID:20130207; 1 more
- Mycn: (TS19, knock-in reporter) PMID:24397388
- Myf5 (myogenic factor 5): (TS18, knock-in reporter) PMID:20978076; (TS18, RNA in situ) PMID:2045411; 8 more
- Myf6: (TS19, RT-PCR) PMID:1374351
- Myh3: (TS19, RNA in situ) PMID:8404542; (TS19, RNA in situ) PMID:9808779
- Myh8: (TS19, RNA in situ) PMID:8404542
- Myl1 (myosin, light polypeptide 1): (TS19, RNA in situ) PMID:8404542

Structure: hindlimb bud
Identifier: EMAPA:16779
Parent terms: is a limb bud
Child terms with annotated genes: hindlimb bud ectoderm (98); hindlimb bud mesenchyme (191); footplate (87); future leg (18)
